Glycerolipid metabolism
Homo sapiens, miEAA, miRPathDB KEGG mature

microRNAs (4):
hsa-miR-4727-5p, hsa-miR-4766-3p, hsa-miR-6738-3p, hsa-miR-6850-3p
